ELA1 (Saccharomyces cerevisiae): relations recorded in curated interaction databases

ELA1 interacts with CCR4 (BioGRID) [PMID 29158339]; CCT4 (IntAct) [PMID 19536198]; DEF1 (BioGRID) [PMID 23993092]; HAT1 (IntAct/BioGRID) [PMID 11805837]; IMD3 (IntAct/BioGRID) [PMID 11805837]; IMD4 (IntAct/BioGRID) [PMID 11805837]; LSP1 (IntAct/BioGRID) [PMID 11805837]; MRX1 (IntAct/BioGRID) [PMID 11805837]; NRD1 (BioGRID) [PMID 22028667]; PAB1 (IntAct) [PMID 11805837]; PWP1 (IntAct/BioGRID) [PMID 11805837]; RPF2 (IntAct/BioGRID) [PMID 11805837]; RRP12 (IntAct/BioGRID) [PMID 11805837]; SSA2 (IntAct) [PMID 19536198]; XRN1 (IntAct) [PMID 11805837].
ELA1 is in a complex with CUL3 (IntAct) [PMID 14681455].